# PP3

Organism: Homo sapiens
Source: DSigDB
Evidence: kinase inhibitor profiling, MRC panel

Targets (1):
- CSNK1D (casein kinase 1 delta): 14.0% of control activity at 20.00uM
